Organism: Xenopus tropicalis
Source: Alliance of Genome Resources disease annotations
Evidence codes: IEA electronic annotation

Associated genes (10):
- rnls (renalase, FAD-dependent amine oxidase): marker via orthology, IEA based on Rnls (Rno)
- crp.2 (C-reactive protein, pentraxin-related, gene 2): implicated via orthology, IEA based on CRP (Hsa)
- apcs.3 (amyloid P component, serum gene 1): implicated via orthology, IEA based on CRP (Hsa)
- edn1 (endothelin 1): marker via orthology, IEA based on Edn1 (Rno)
- nfe2l2 (NFE2 like bZIP transcription factor 2): marker via orthology, IEA based on Nfe2l2 (Rno)
- apoa1 (apolipoprotein A-I): implicated via orthology, IEA based on APOA1 (Hsa)
- XB5857568 (provisional ortholog of apolipoprotein A1): implicated via orthology, IEA based on APOA1 (Hsa)
- apcs.2 (amyloid P component, serum, gene 2): implicated via orthology, IEA based on CRP (Hsa)
- crp.1 (C-reactive protein, pentraxin-related, gene 1): implicated via orthology, IEA based on CRP (Hsa)
- xdh (xanthine dehydrogenase): implicated via orthology, IEA based on Xdh (Rno)

Further genes annotated to more specific terms (28):
- ace (angiotensin I converting enzyme)
- ambp (alpha-1-microglobulin/bikunin precursor)
- b2m (beta-2-microglobulin)
- bmp7 (bone morphogenetic protein 7, gene 1)
- calcb (calcitonin-related polypeptide beta)
- cfb (complement factor B)
- cxcl2 (C-X-C motif chemokine ligand 2)
- cxcl8a (C-X-C motif chemokine ligand 8a gene 1)
- cxcl8a.2 (C-X-C motif chemokine ligand 8a gene 2)
- cxcl8b.2 (C-X-C motif chemokine ligand 8b gene 2)
- cxcr2 (C-X-C motif chemokine receptor 2)
- cyb5a (cytochrome b5 type A (microsomal))
- fan1 (FANCD2/FANCI-associated nuclease 1)
- LOC100487769 (C-reactive protein)
- LOC100489587 (C-reactive protein)
- LOC100489659 (C-reactive protein)
- LOC100489750 (C-reactive protein)
- LOC100490829 (C-reactive protein)
- LOC100494645 (C-reactive protein)
- LOC101730495 (C-reactive protein)
- LOC108644479 (C-reactive protein)
- MGC108147 (MGC108147 protein)
- rbp4 (retinol binding protein 4)
- retn.3 (resistin, gene 3)
- tlr6 (toll like receptor 6)
- XB5810166 (uncharacterized XB5810166)
- XB5886928 (uncharacterized XB5886928)
- XB5889249 (provisional ortholog of toll like receptor 1)

Disease: interstitial nephritis
Inflammation of the interstitial tissue of the kidney. This term is generally used for primary inflammation of KIDNEY TUBULES and/or surrounding interstitium. For primary inflammation of glomerular interstitium, see GLOMERULONEPHRITIS. Infiltration of the inflammatory cells into the interstitial compartment results in EDEMA, increased spaces between the tubules, and tubular renal dysfunction.
Identifier: DOID:1063
Synonyms: interstitial nephritides; renal tubulo-interstitial disease; tubulointerstitial nephritides; tubulointerstitial nephritis
Parent terms: is a nephritis
Child terms with annotated genes: karyomegalic interstitial nephritis (1); pyelonephritis (31)
